Organism: Homo sapiens
Source: TFLink, small- and large-scale evidence (part 5 of 5)

Targets, continued:
SPON2, SPOP, SPOPL, SPOUT1, SPP1, SPPL2A, SPPL2B, SPPL3, SPR, SPRED1, SPRED2, SPRED3, SPRING, SPRTN, SPRY1, SPRY2, SPRY3, SPRY4, SPRYD3, SPRYD4, SPRYD7, SPSB1, SPSB2, SPSB3, SPSB4,
SPTAN1, SPTB, SPTBN1, SPTBN2, SPTBN4, SPTBN5, SPTLC1, SPTLC2, SPTLC3, SPTSSA, SPTSSB, SPTY2D1, SPX, SQLE, SQOR, SQSTM1, SRA1, SRBD1, SRC, SRCAP, SRCIN1, SRD5A1, SRD5A3, SREBF1, SREBF2,
SREK1, SREK1IP1, SRF, SRFBP1, SRGAP1, SRGAP2, SRGAP2B, SRGAP2C, SRGAP3, SRGN, SRI, SRL, SRM, SRMS, SRP14, SRP19, SRP54, SRP68, SRP72, SRP9, SRPK1, SRPK2, SRPK3, SRPRA, SRPRB,
SRPX, SRR, SRRD, SRRM1, SRRM2, SRRM3, SRRM4, SRRM5, SRRT, SRSF1, SRSF10, SRSF11, SRSF12, SRSF2, SRSF3, SRSF4, SRSF5, SRSF6, SRSF7, SRSF8, SRSF9, SRXN1, SS18, SS18L1, SS18L2,
SSB, SSBP1, SSBP2, SSBP3, SSBP4, SSC4D, SSC5D, SSH1, SSH2, SSH3, SSNA1, SSPN, SSPOP, SSR1, SSR2, SSR3, SSR4, SSRP1, SST, SSTR3, SSTR4, SSTR5, SSU72, SSUH2, SSX2IP,
ST13, ST14, ST18, ST20, ST3GAL1, ST3GAL2, ST3GAL3, ST3GAL4, ST3GAL5, ST3GAL6, ST6GAL1, ST6GAL2, ST6GALNAC1, ST6GALNAC2, ST6GALNAC3, ST6GALNAC4, ST6GALNAC6, ST7, ST7L, ST8SIA1, ST8SIA2, ST8SIA4, ST8SIA5, STAB1, STAC,
STAC2, STAC3, STAG1, STAG2, STAG3, STAM, STAM2, STAMBP, STAMBPL1, STAP1, STAP2, STAR, STARD10, STARD13, STARD3, STARD3NL, STARD4, STARD5, STARD6, STARD7, STARD8, STARD9, STAT1, STAT2, STAT3,
STAT4, STAT5A, STAT5B, STAT6, STAU1, STAU2, STC1, STC2, STEAP1, STEAP1B, STEAP2, STEAP3, STEAP4, STEEP1, STIL, STIM1, STIM2, STIMATE, STIMATE-MUSTN1, STING1, STIP1, STK10, STK11, STK11IP, STK16,
STK17A, STK17B, STK24, STK25, STK26, STK3, STK31, STK32A, STK32B, STK32C, STK33, STK35, STK36, STK38, STK38L, STK39, STK4, STK40, STKLD1, STMN1, STMN3, STMND1, STMP1, STN1, STOM,
STOML1, STOML2, STON1, STON2, STOX1, STOX2, STPG1, STPG2, STPG3, STPG4, STRA6, STRADA, STRADB, STRAP, STRBP, STRC, STRIP1, STRIP2, STRN, STRN3, STRN4, STS, STT3A, STT3B, STUB1,
STUM, STX10, STX11, STX12, STX16, STX16-NPEPL1, STX17, STX18, STX1A, STX1B, STX2, STX3, STX4, STX5, STX6, STX7, STX8, STXBP1, STXBP2, STXBP3, STXBP4, STXBP5, STXBP5L, STXBP6, STYK1,
STYX, STYXL1, STYXL2, SUB1, SUCLA2, SUCLG1, SUCLG2, SUCO, SUDS3, SUFU, SUGCT, SUGP1, SUGP2, SUGT1, SULF1, SULF2, SULT1A1, SULT1A2, SULT1C2, SULT2B1, SULT4A1, SULT6B1, SUMF1, SUMF2, SUMO1,
SUMO2, SUMO3, SUMO4, SUN1, SUN2, SUN3, SUOX, SUPT16H, SUPT20H, SUPT3H, SUPT4H1, SUPT5H, SUPT6H, SUPT7L, SUPV3L1, SURF1, SURF2, SURF4, SURF6, SUSD1, SUSD2, SUSD3, SUSD4, SUSD5, SUSD6,
SUV39H1, SUV39H2, SUZ12, SV2B, SV2C, SVBP, SVEP1, SVIL, SVIP, SVOP, SVOPL, SWAP70, SWI5, SWSAP1, SWT1, SYAP1, SYBU, SYCE1, SYCE1L, SYCE2, SYCE3, SYCN, SYCP1, SYCP2, SYCP3,
SYDE1, SYDE2, SYF2, SYK, SYMPK, SYN1, SYN2, SYN3, SYNC, SYNCRIP, SYNDIG1, SYNDIG1L, SYNE1, SYNE2, SYNE4, SYNGAP1, SYNGR1, SYNGR2, SYNGR3, SYNGR4, SYNJ1, SYNJ2, SYNJ2BP, SYNJ2BP-COX16, SYNM,
SYNPO, SYNPO2, SYNPO2L, SYNRG, SYP, SYPL1, SYPL2, SYS1, SYS1-DBNDD2, SYSRN, SYT1, SYT10, SYT11, SYT12, SYT13, SYT14, SYT15, SYT16, SYT17, SYT2, SYT3, SYT4, SYT5, SYT6, SYT7,
SYT8, SYT9, SYTL1, SYTL2, SYTL3, SYTL4, SYVN1, SZRD1, SZT2, TAB1, TAB2, TAB3, TAC1, TACC1, TACC2, TACC3, TACO1, TACR1, TACR2, TACSTD2, TADA1, TADA2B, TADA3, TAF1, TAF10,
TAF11, TAF12, TAF13, TAF15, TAF1A, TAF1B, TAF1C, TAF1D, TAF2, TAF3, TAF4, TAF4B, TAF5, TAF5L, TAF6, TAF6L, TAF7, TAF8, TAF9, TAF9B, TAFA2, TAFA4, TAFA5, TAFAZZIN, TAGAP,
TAGLN, TAGLN2, TAL1, TALDO1, TAMALIN, TAMM41, TANC1, TANC2, TANGO2, TANGO6, TANK, TAOK1, TAOK2, TAOK3, TAP1, TAP2, TAPBP, TAPBPL, TAPT1, TARBP1, TARBP2, TARDBP, TARS1, TARS2, TARS3,
TAS1R1, TAS1R3, TAS2R14, TAS2R41, TASL, TASOR, TASOR2, TASP1, TATDN1, TATDN2, TATDN3, TAX1BP1, TAX1BP3, TBATA, TBC1D1, TBC1D10A, TBC1D10B, TBC1D10C, TBC1D12, TBC1D13, TBC1D14, TBC1D15, TBC1D16, TBC1D17, TBC1D19,
TBC1D2, TBC1D20, TBC1D22A, TBC1D22B, TBC1D23, TBC1D24, TBC1D25, TBC1D28, TBC1D29P, TBC1D2B, TBC1D30, TBC1D31, TBC1D32, TBC1D4, TBC1D5, TBC1D7, TBC1D8, TBC1D8B, TBC1D9, TBC1D9B, TBCA, TBCB, TBCC, TBCCD1, TBCD,
TBCE, TBCEL, TBCK, TBK1, TBKBP1, TBL1X, TBL1XR1, TBL2, TBL3, TBP, TBPL1, TBPL2, TBR1, TBX1, TBX10, TBX15, TBX18, TBX19, TBX2, TBX20, TBX21, TBX3, TBX4, TBX5, TBX6,
TBXA2R, TBXAS1, TBXT, TC2N, TCAF1, TCAF2, TCAF2C, TCAIM, TCAP, TCEA1, TCEA2, TCEA3, TCEAL1, TCEAL2, TCEAL3, TCEAL4, TCEAL7, TCEAL8, TCEAL9, TCEANC, TCEANC2, TCERG1, TCERG1L, TCF12, TCF19,
TCF20, TCF24, TCF25, TCF3, TCF4, TCF7, TCF7L1, TCF7L2, TCFL5, TCHP, TCIM, TCIRG1, TCL1A, TCN2, TCOF1, TCP1, TCP11, TCP11L1, TCP11L2, TCTA, TCTN1, TCTN2, TCTN3, TDG, TDH,
TDP1, TDP2, TDRD1, TDRD10, TDRD12, TDRD3, TDRD5, TDRD6, TDRD7, TDRD9, TDRKH, TDRP, TEAD1, TEAD2, TEAD3, TEAD4, TEC, TECPR1, TECPR2, TECR, TECRL, TECTA, TEDC1, TEDC2, TEF,
TEFM, TEKT1, TEKT2, TEKT3, TEKT4, TEKTIP1, TELO2, TEN1, TENM2, TENM3, TENM4, TENT2, TENT4A, TENT4B, TENT5A, TENT5B, TENT5C, TEP1, TEPSIN, TERB1, TERF1, TERF2, TERF2IP, TERT, TES,
TESC, TESK1, TESK2, TESMIN, TESPA1, TET1, TET2, TET3, TEX10, TEX12, TEX13C, TEX13D, TEX14, TEX19, TEX2, TEX22, TEX261, TEX264, TEX29, TEX30, TEX35, TEX38, TEX47, TEX48, TEX52,
TEX53, TEX54, TEX55, TEX56P, TEX9, TF, TFAM, TFAP2A, TFAP2C, TFAP2D, TFAP2E, TFAP4, TFB1M, TFB2M, TFCP2, TFCP2L1, TFDP1, TFDP2, TFE3, TFEB, TFF3, TFG, TFIP11, TFPI, TFPI2,
TFPT, TFR2, TFRC, TG, TGDS, TGFA, TGFB1, TGFB1I1, TGFB2, TGFB3, TGFBI, TGFBR1, TGFBR2, TGFBR3, TGFBR3L, TGFBRAP1, TGIF1, TGIF2, TGIF2-RAB5IF, TGM1, TGM2, TGM5, TGOLN2, TGS1, TH,
THADA, THAP1, THAP10, THAP11, THAP12, THAP2, THAP3, THAP4, THAP5, THAP6, THAP7, THAP8, THAP9, THBD, THBS1, THBS2, THBS3, THBS4, THEM4, THEM6, THEMIS2, THG1L, THNSL1, THNSL2, THOC1,
THOC2, THOC3, THOC5, THOC6, THOC7, THOP1, THPO, THRA, THRAP3, THRB, THSD1, THSD4, THSD7A, THTPA, THUMPD1, THUMPD2, THUMPD3, THY1, THYN1, TIA1, TIAL1, TIAM1, TIAM2, TICAM1, TICAM2,
TICRR, TIE1, TIFA, TIFAB, TIGAR, TIGD1, TIGD2, TIGD3, TIGD4, TIGD5, TIGD6, TIGD7, TIGIT, TIMCC, TIMELESS, TIMM10, TIMM10B, TIMM13, TIMM17A, TIMM17B, TIMM21, TIMM22, TIMM23, TIMM23B, TIMM29,
TIMM44, TIMM50, TIMM8A, TIMM8B, TIMM9, TIMMDC1, TIMP1, TIMP2, TIMP3, TINAGL1, TINCR, TINF2, TIPARP, TIPE1, TIPE2, TIPE3, TIPIN, TIPRL, TIRAP, TJAP1, TJP1, TJP2, TJP3, TK1, TK2,
TKFC, TKT, TKTL1, TLCD1, TLCD2, TLCD3A, TLCD3B, TLCD4, TLCD4-RWDD3, TLCD5, TLDC2, TLE1, TLE2, TLE3, TLE4, TLE5, TLE6, TLK1, TLK2, TLL1, TLL2, TLN1, TLN2, TLNRD1, TLR1,
TLR3, TLR4, TLR5, TLR6, TLR9, TLX1, TLX2, TLX3, TM2D1, TM2D2, TM2D3, TM4SF1, TM4SF18, TM4SF19, TM4SF4, TM4SF5, TM6SF1, TM6SF2, TM7SF2, TM7SF3, TM9SF1, TM9SF2, TM9SF3, TM9SF4, TMA16,
TMA7, TMBIM1, TMBIM4, TMBIM6, TMC1, TMC3, TMC4, TMC5, TMC6, TMC7, TMC8, TMCC1, TMCC2, TMCC3, TMCO1, TMCO4, TMCO6, TMED1, TMED10, TMED2, TMED3, TMED4, TMED5, TMED7, TMED8,
TMED9, TMEFF1, TMEFF2, TMEM100, TMEM101, TMEM102, TMEM105, TMEM106A, TMEM106B, TMEM106C, TMEM107, TMEM108, TMEM109, TMEM11, TMEM114, TMEM115, TMEM116, TMEM117, TMEM120A, TMEM120B, TMEM121, TMEM121B, TMEM123, TMEM125, TMEM126A,
TMEM126B, TMEM127, TMEM128, TMEM129, TMEM130, TMEM131, TMEM131L, TMEM132A, TMEM132B, TMEM132D, TMEM132E, TMEM134, TMEM135, TMEM138, TMEM140, TMEM141, TMEM143, TMEM144, TMEM145, TMEM147, TMEM14A, TMEM14B, TMEM14C, TMEM150A, TMEM150B,
TMEM150C, TMEM151A, TMEM154, TMEM156, TMEM158, TMEM160, TMEM161A, TMEM161B, TMEM163, TMEM164, TMEM165, TMEM167A, TMEM167B, TMEM168, TMEM169, TMEM17, TMEM170A, TMEM170B, TMEM171, TMEM175, TMEM176A, TMEM176B, TMEM177, TMEM178B, TMEM179,
TMEM179B, TMEM18, TMEM181, TMEM182, TMEM183A, TMEM184A, TMEM184B, TMEM184C, TMEM185A, TMEM185B, TMEM186, TMEM187, TMEM190, TMEM191B, TMEM191C, TMEM192, TMEM198, TMEM200B, TMEM200C, TMEM201, TMEM203, TMEM204, TMEM205, TMEM208, TMEM209,
TMEM212, TMEM213, TMEM214, TMEM215, TMEM216, TMEM217, TMEM218, TMEM219, TMEM220, TMEM221, TMEM222, TMEM223, TMEM225B, TMEM229A, TMEM229B, TMEM230, TMEM231, TMEM232, TMEM233, TMEM234, TMEM235, TMEM237, TMEM238, TMEM239, TMEM240,
TMEM242, TMEM243, TMEM245, TMEM247, TMEM248, TMEM25, TMEM250, TMEM253, TMEM254, TMEM255B, TMEM256, TMEM256-PLSCR3, TMEM258, TMEM259, TMEM26, TMEM260, TMEM263, TMEM265, TMEM266, TMEM267, TMEM268, TMEM269, TMEM272, TMEM278, TMEM33,
TMEM35A, TMEM35B, TMEM37, TMEM38A, TMEM38B, TMEM39A, TMEM39B, TMEM40, TMEM41A, TMEM41B, TMEM42, TMEM43, TMEM44, TMEM45A, TMEM45B, TMEM47, TMEM50A, TMEM50B, TMEM51, TMEM52, TMEM52B, TMEM53, TMEM54, TMEM59, TMEM59L,
TMEM60, TMEM61, TMEM62, TMEM63A, TMEM63B, TMEM63C, TMEM64, TMEM65, TMEM67, TMEM68, TMEM69, TMEM70, TMEM71, TMEM72, TMEM74, TMEM74B, TMEM78, TMEM79, TMEM80, TMEM81, TMEM82, TMEM86A, TMEM86B, TMEM87A, TMEM87B,
TMEM89, TMEM8B, TMEM9, TMEM91, TMEM92, TMEM94, TMEM95, TMEM97, TMEM98, TMEM9B, TMF1, TMIE, TMIGD3, TMLHE, TMOD1, TMOD2, TMOD3, TMOD4, TMPO, TMPPE, TMPRSS11E, TMPRSS12, TMPRSS2, TMPRSS3, TMPRSS6,
TMPRSS9, TMSB10, TMSB15A, TMSB15B, TMSB4X, TMT1A, TMT1B, TMTC1, TMTC2, TMTC3, TMTC4, TMUB1, TMUB2, TMX1, TMX2, TMX3, TMX4, TNC, TNF, TNFAIP1, TNFAIP2, TNFAIP3, TNFAIP6, TNFAIP8, TNFRSF10A,
TNFRSF10B, TNFRSF10C, TNFRSF10D, TNFRSF11A, TNFRSF11B, TNFRSF12A, TNFRSF13B, TNFRSF14, TNFRSF18, TNFRSF19, TNFRSF1A, TNFRSF1B, TNFRSF21, TNFRSF25, TNFRSF4, TNFRSF6B, TNFRSF8, TNFSF10, TNFSF12, TNFSF13, TNFSF13B, TNFSF14, TNFSF9, TNIK, TNIP1,
TNIP2, TNK1, TNK2, TNKS, TNKS2, TNNC1, TNNC2, TNNI1, TNNI2, TNNI3, TNNI3K, TNNT1, TNNT2, TNNT3, TNPO1, TNPO2, TNPO3, TNR, TNRC18, TNRC6A, TNRC6B, TNRC6C, TNS1, TNS2, TNS3,
TNS4, TNXB, TOB1, TOB2, TOE1, TOGARAM1, TOGARAM2, TOLLIP, TOM1, TOM1L1, TOM1L2, TOMM20, TOMM20L, TOMM22, TOMM34, TOMM40, TOMM40L, TOMM5, TOMM6, TOMM7, TOMM70, TONSL, TOP1, TOP1MT, TOP2A,
TOP2B, TOP3A, TOP3B, TOP6BL, TOPBP1, TOPORS, TOR1A, TOR1AIP1, TOR1AIP2, TOR1B, TOR2A, TOR3A, TOR4A, TOX, TOX2, TOX3, TOX4, TP53, TP53BP1, TP53BP2, TP53I11, TP53I13, TP53I3, TP53INP1, TP53INP2,
TP53RK, TP53TG5, TP73, TPBG, TPBGL, TPCN1, TPCN2, TPD52, TPD52L1, TPD52L2, TPGS1, TPGS2, TPH2, TPI1, TPK1, TPM1, TPM2, TPM3, TPM4, TPMT, TPO, TPP1, TPP2, TPPP, TPPP3,
TPR, TPRA1, TPRG1, TPRG1L, TPRKB, TPRN, TPSAB1, TPSB2, TPSG1, TPST1, TPST2, TPT1, TPX2, TRA2A, TRA2B, TRABD, TRABD2A, TRABD2B, TRAC, TRADD, TRAF1, TRAF2, TRAF3, TRAF3IP2, TRAF3IP3,
TRAF4, TRAF5, TRAF6, TRAF7, TRAFD1, TRAIP, TRAJ2, TRAJ30, TRAJ39, TRAJ5, TRAJ59, TRAJ6, TRAJ61, TRAJ7, TRAK1, TRAK2, TRAM1, TRAM1L1, TRAM2, TRANK1, TRAP1, TRAPPC1, TRAPPC10, TRAPPC11, TRAPPC12,
TRAPPC13, TRAPPC14, TRAPPC2, TRAPPC2B, TRAPPC2L, TRAPPC3, TRAPPC3L, TRAPPC4, TRAPPC5, TRAPPC6A, TRAPPC6B, TRAPPC8, TRAPPC9, TRAV30, TRAV36DV7, TRBC2, TRBJ2-3, TRBJ2-4, TRBJ2-5, TRBJ2-6, TRBJ2-7, TRBV13, TRBV14, TRBV17, TRBV19,
TRBV23-1, TRBV25-1, TRBV27, TRBV6-2, TRBV7-2, TRBV7-3, TRBV9, TRDMT1, TREML2, TRERF1, TREX1, TREX2, TRGJP, TRGJP1, TRGV1, TRGV3, TRGV4, TRGV5, TRGV9, TRH, TRHDE, TRIAP1, TRIB1, TRIB2, TRIB3,
TRIL, TRIM11, TRIM13, TRIM14, TRIM15, TRIM16, TRIM16L, TRIM17, TRIM2, TRIM21, TRIM22, TRIM23, TRIM24, TRIM25, TRIM26, TRIM27, TRIM28, TRIM29, TRIM3, TRIM31, TRIM32, TRIM33, TRIM34, TRIM35, TRIM36,
TRIM37, TRIM38, TRIM39, TRIM4, TRIM40, TRIM41, TRIM44, TRIM45, TRIM46, TRIM47, TRIM5, TRIM51, TRIM52, TRIM56, TRIM58, TRIM59, TRIM6, TRIM6-TRIM34, TRIM60, TRIM61, TRIM62, TRIM63, TRIM65, TRIM66, TRIM67,
TRIM68, TRIM69, TRIM7, TRIM71, TRIM72, TRIM8, TRIM9, TRIML2, TRIO, TRIOBP, TRIP10, TRIP11, TRIP12, TRIP13, TRIP4, TRIP6, TRIQK, TRIR, TRIT1, TRMO, TRMT1, TRMT10A, TRMT10B, TRMT10C, TRMT11,
TRMT112, TRMT13, TRMT1L, TRMT2A, TRMT2B, TRMT44, TRMT5, TRMT6, TRMT61A, TRMT61B, TRMT9B, TRMU, TRNAU1AP, TRNP1, TRNT1, TROAP, TRPA1, TRPC1, TRPC3, TRPC4, TRPC4AP, TRPC5, TRPC6, TRPM1, TRPM2,
TRPM3, TRPM4, TRPM5, TRPM6, TRPM7, TRPS1, TRPT1, TRPV1, TRPV2, TRPV3, TRPV4, TRRAP, TRUB1, TRUB2, TSACC, TSC1, TSC2, TSC22D1, TSC22D2, TSC22D3, TSC22D4, TSEN15, TSEN2, TSEN34, TSEN54,
TSFM, TSG101, TSGA10, TSGA10IP, TSHR, TSHZ1, TSHZ2, TSHZ3, TSKU, TSLIG1, TSLIG2, TSLIG3A, TSLIG3B, TSLIG3C, TSLP, TSN, TSNARE1, TSNAX, TSNAX-DISC1, TSNAXIP1, TSPAN1, TSPAN10, TSPAN11, TSPAN12, TSPAN13,
TSPAN14, TSPAN15, TSPAN17, TSPAN18, TSPAN19, TSPAN2, TSPAN3, TSPAN31, TSPAN32, TSPAN33, TSPAN4, TSPAN5, TSPAN6, TSPAN7, TSPAN9, TSPEAR, TSPO, TSPOAP1, TSPYL1, TSPYL2, TSPYL4, TSPYL5, TSR1, TSR2, TSR3,
TSSC4, TSSK2, TSSK3, TSSK4, TSSK6, TST, TSTD1, TSTD2, TSTD3P, TTBK1, TTBK2, TTC1, TTC12, TTC13, TTC14, TTC16, TTC17, TTC19, TTC21A, TTC21B, TTC22, TTC23, TTC23L, TTC24, TTC27,
TTC28, TTC29, TTC3, TTC31, TTC32, TTC33, TTC34, TTC38, TTC39A, TTC39B, TTC39C, TTC4, TTC5, TTC6, TTC7A, TTC7B, TTC8, TTC9, TTC9B, TTC9C, TTF1, TTF2, TTI1, TTI2, TTK,
TTL, TTLL1, TTLL10, TTLL11, TTLL12, TTLL13, TTLL3, TTLL4, TTLL5, TTLL6, TTLL7, TTLL8, TTLL9, TTPA, TTPAL, TTYH1, TTYH2, TTYH3, TUB, TUBA1A, TUBA1B, TUBA1C, TUBA3D, TUBA4A, TUBA4B,
TUBA8, TUBB, TUBB2A, TUBB2B, TUBB3, TUBB4A, TUBB4B, TUBB6, TUBB8, TUBD1, TUBE1, TUBG1, TUBG2, TUBGCP2, TUBGCP3, TUBGCP4, TUBGCP5, TUBGCP6, TUFM, TUFT1, TULP1, TULP2, TULP3, TULP4, TUNAR,
TUSC1, TUSC2, TUSC3, TUT1, TUT4, TUT7, TVP23A, TVP23B, TVP23C, TWF1, TWF2, TWIST1, TWIST2, TWNK, TWSG1, TXLNA, TXLNG, TXN, TXN2, TXNDC11, TXNDC12, TXNDC15, TXNDC16, TXNDC17, TXNDC2,
TXNDC5, TXNDC9, TXNIP, TXNL1, TXNL4A, TXNL4B, TXNRD1, TXNRD2, TXNRD3, TYK2, TYMP, TYMS, TYR, TYRO3, TYROBP, TYRP1, TYSND1, TYW1, TYW1B, TYW2, TYW3, TYW5, TZMP1, U2AF1, U2AF1L4,
U2AF2, U2SURP, UACA, UAP1, UAP1L1, UBA1, UBA2, UBA3, UBA5, UBA52, UBA6, UBA7, UBAC1, UBAC2, UBALD1, UBALD2, UBAP1, UBAP1L, UBAP2, UBAP2L, UBASH3A, UBASH3B, UBB, UBC, UBE2A,
UBE2B, UBE2C, UBE2D1, UBE2D2, UBE2D3, UBE2D4, UBE2E1, UBE2E2, UBE2E3, UBE2F, UBE2F-SCLY, UBE2G1, UBE2G2, UBE2H, UBE2I, UBE2J1, UBE2J2, UBE2K, UBE2L3, UBE2L5, UBE2L6, UBE2M, UBE2N, UBE2O, UBE2Q1,
UBE2Q2, UBE2QL1, UBE2R2, UBE2S, UBE2T, UBE2V1, UBE2V2, UBE2W, UBE2Z, UBE3A, UBE3B, UBE3C, UBE3D, UBE4A, UBE4B, UBFD1, UBIAD1, UBL3, UBL4A, UBL5, UBL7, UBLCP1, UBN1, UBN2, UBOX5,
UBP1, UBQLN1, UBQLN2, UBQLN4, UBR1, UBR2, UBR3, UBR4, UBR5, UBR7, UBTD1, UBTD2, UBTF, UBXN1, UBXN10, UBXN11, UBXN2A, UBXN2B, UBXN4, UBXN6, UBXN7, UBXN8, UCHL1, UCHL3, UCHL5,
UCK1, UCK2, UCKL1, UCN, UCN2, UCP1, UCP2, UCP3, UEVLD, UFC1, UFD1, UFL1, UFM1, UFSP1, UFSP2, UGCG, UGDH, UGGT1, UGGT2, UGP2, UGT1A4, UGT3A1, UGT3A2, UHMK1, UHRF1,
UHRF2, UIMC1, ULBP1, ULBP2, ULBP3, ULK1, ULK2, ULK3, ULK4, UMAD1, UMODL1, UMPS, UNC119, UNC119B, UNC13A, UNC13B, UNC13D, UNC45A, UNC50, UNC5A, UNC5B, UNC5C, UNC5D, UNC79, UNC93A,
UNC93B1, UNG, UNK, UNKL, UPB1, UPF1, UPF2, UPF3A, UPF3B, UPK1A, UPK2, UPK3A, UPK3B, UPK3BL1, UPP1, UPP2, UPRT, UQCC1, UQCC2, UQCC3, UQCC4, UQCC5, UQCC6, UQCR10, UQCR11,
UQCRB, UQCRC1, UQCRC2, UQCRH, UQCRQ, URB1, URB2, URGCP, URGCP-MRPS24, URI1, URM1, UROC1, UROD, UROS, USB1, USE1, USF1, USF2, USF3, USH1C, USH1G, USHBP1, USO1, USP1, USP10,
USP11, USP12, USP13, USP14, USP15, USP16, USP17L24, USP18, USP19, USP2, USP20, USP21, USP22, USP24, USP25, USP27X, USP28, USP29, USP3, USP30, USP31, USP32, USP33, USP34, USP35,
USP36, USP37, USP38, USP39, USP4, USP40, USP42, USP43, USP44, USP45, USP46, USP47, USP48, USP49, USP5, USP51, USP53, USP54, USP6, USP6NL, USP7, USP8, USP9X, USPL1, UST,
UTP11, UTP14A, UTP15, UTP18, UTP20, UTP23, UTP25, UTP3, UTP4, UTP6, UTRN, UTS2B, UVRAG, UVSSA, UXS1, UXT, VAC14, VAMP1, VAMP2, VAMP3, VAMP4, VAMP7, VAMP8, VANGL1, VANGL2,
VAPA, VAPB, VARS1, VARS2, VASH1, VASH2, VASN, VASP, VAT1, VAT1L, VAV1, VAV2, VAV3, VAX1, VAX2, VBP1, VCAM1, VCF1, VCF2, VCL, VCP, VCPIP1, VCPKMT, VDAC1, VDAC2,
VDAC3, VDR, VEGFA, VEGFB, VEGFC, VENTX, VEPH1, VEZF1, VEZT, VGF, VGLL3, VGLL4, VHL, VIL1, VILL, VIM, VIP, VIPAS39, VIPR1, VIPR2, VIRMA, VIT, VKORC1, VKORC1L1, VLDLR,
VMA12, VMA21, VMA22, VMAC, VMO1, VMP1, VOPP1, VPREB1, VPS11, VPS13A, VPS13B, VPS13C, VPS13D, VPS16, VPS18, VPS25, VPS26A, VPS26B, VPS26C, VPS28, VPS29, VPS33A, VPS33B, VPS35, VPS35L,
VPS36, VPS37A, VPS37B, VPS37C, VPS37D, VPS39, VPS41, VPS45, VPS4A, VPS4B, VPS50, VPS51, VPS52, VPS53, VPS54, VPS72, VPS8, VPS9D1, VRK1, VRK2, VRK3, VRTN, VSIG10, VSIG10L, VSIG2,
VSIG8, VSIR, VSNL1, VSTM2A, VSTM2B, VSX1, VTA1, VTCN1, VTI1A, VTI1B, VTN, VWA1, VWA3A, VWA3B, VWA5A, VWA5B2, VWA7, VWA8, VWC2, VWCE, VWDE, VWF, VXN, WAC, WAPL,
WARS1, WARS2, WAS, WASF1, WASF2, WASF3, WASHC2A, WASHC2C, WASHC3, WASHC4, WASHC5, WASL, WBP1, WBP11, WBP1L, WBP2, WBP2NL, WBP4, WDCP, WDFY1, WDFY2, WDFY3, WDFY4, WDHD1, WDPCP,
WDR1, WDR11, WDR12, WDR13, WDR17, WDR18, WDR19, WDR20, WDR24, WDR25, WDR26, WDR27, WDR3, WDR31, WDR33, WDR35, WDR36, WDR37, WDR38, WDR4, WDR41, WDR43, WDR44, WDR45, WDR45B,
WDR46, WDR47, WDR48, WDR5, WDR53, WDR54, WDR55, WDR59, WDR5B, WDR6, WDR62, WDR64, WDR7, WDR70, WDR72, WDR73, WDR74, WDR75, WDR76, WDR77, WDR81, WDR82, WDR83, WDR83OS, WDR86,
WDR87, WDR88, WDR89, WDR90, WDR91, WDR93, WDR97, WDSUB1, WDTC1, WEE1, WFDC1, WFDC10A, WFDC10B, WFDC2, WFDC3, WFDC6, WFIKKN1, WFIKKN2, WFS1, WHAMM, WHR1, WHRN, WIF1, WIPF1, WIPF2,
WIPF3, WIPI1, WIPI2, WIZ, WLS, WNK1, WNK2, WNK3, WNK4, WNT1, WNT10A, WNT10B, WNT11, WNT16, WNT2, WNT2B, WNT3, WNT4, WNT5A, WNT5B, WNT6, WNT7A, WNT7B, WNT9A, WNT9B,
WRAP53, WRAP73, WRN, WRNIP1, WSB1, WSB2, WSCD1, WT1, WTAP, WTIP, WWC1, WWC2, WWC3, WWOX, WWP1, WWP2, WWTR1, XAB2, XAGE2, XAGE3, XBP1, XG, XIAP, XK, XKR4,
XKR5, XKR6, XKR7, XKR8, XKR9, XKRX, XPA, XPC, XPNPEP1, XPNPEP3, XPO1, XPO4, XPO5, XPO6, XPO7, XPOT, XPR1, XRCC1, XRCC2, XRCC3, XRCC4, XRCC5, XRCC6, XRN1, XRN2,
XRRA1, XTBD1, XXYLT1, XYLB, XYLT1, XYLT2, YAE1, YAF2, YAP1, YARS1, YARS2, YBEY, YBX1, YBX2, YBX3, YDJC, YEATS2, YEATS4, YES1, YIF1A, YIF1B, YIPF1, YIPF2, YIPF3, YIPF4,
YIPF5, YIPF6, YIPF7, YJEFN3, YJU2, YJU2B, YKT6, YLPM1, YME1L1, YOD1, YPEL1, YPEL2, YPEL3, YPEL4, YPEL5, YRDC, YTHDC1, YTHDC2, YTHDF1, YTHDF2, YTHDF3, YWHAB, YWHAE, YWHAG, YWHAH,
YWHAQ, YWHAZ, YY1, YY1AP1, YY2, ZACN, ZAP70, ZAR1L, ZBBX, ZBED1, ZBED11, ZBED2, ZBED3, ZBED4, ZBED5, ZBED6, ZBED8, ZBED8L, ZBP1, ZBTB1, ZBTB10, ZBTB11, ZBTB12, ZBTB14, ZBTB16,
ZBTB17, ZBTB18, ZBTB2, ZBTB20, ZBTB21, ZBTB22, ZBTB24, ZBTB25, ZBTB26, ZBTB3, ZBTB32, ZBTB33, ZBTB34, ZBTB35, ZBTB37, ZBTB38, ZBTB39, ZBTB4, ZBTB40, ZBTB41, ZBTB42, ZBTB43, ZBTB44, ZBTB45, ZBTB46,
ZBTB47, ZBTB48, ZBTB49, ZBTB5, ZBTB6, ZBTB7A, ZBTB7B, ZBTB7C, ZBTB8A, ZBTB8B, ZBTB9, ZC2HC1A, ZC2HC1C, ZC3H10, ZC3H11A, ZC3H12A, ZC3H12C, ZC3H12D, ZC3H13, ZC3H14, ZC3H15, ZC3H18, ZC3H3, ZC3H4, ZC3H6,
ZC3H7A, ZC3H7B, ZC3H8, ZC3HAV1, ZC3HAV1L, ZC3HC1, ZC4H2, ZCCHC10, ZCCHC12, ZCCHC14, ZCCHC17, ZCCHC18, ZCCHC2, ZCCHC24, ZCCHC4, ZCCHC7, ZCCHC8, ZCCHC9, ZCRB1, ZCWPW1, ZCWPW2, ZDHHC1, ZDHHC11, ZDHHC11B, ZDHHC12,
ZDHHC13, ZDHHC14, ZDHHC16, ZDHHC17, ZDHHC18, ZDHHC19, ZDHHC2, ZDHHC20, ZDHHC21, ZDHHC22, ZDHHC23, ZDHHC24, ZDHHC3, ZDHHC4, ZDHHC5, ZDHHC6, ZDHHC7, ZDHHC8, ZDHHC9, ZEB1, ZEB2, ZER1, ZFAND1, ZFAND2A, ZFAND2B,
ZFAND3, ZFAND4, ZFAND5, ZFAND6, ZFAT, ZFC3H1, ZFHX2, ZFHX3, ZFHX4, ZFP1, ZFP14, ZFP2, ZFP28, ZFP3, ZFP30, ZFP36, ZFP36L1, ZFP36L2, ZFP37, ZFP41, ZFP42, ZFP57, ZFP62, ZFP64, ZFP69,
ZFP69B, ZFP82, ZFP90, ZFP91, ZFP91-CNTF, ZFPL1, ZFPM1, ZFPM2, ZFR, ZFR2, ZFTA, ZFTRAF1, ZFX, ZFYVE1, ZFYVE16, ZFYVE19, ZFYVE21, ZFYVE26, ZFYVE27, ZFYVE28, ZFYVE9, ZG16B, ZGLP1, ZGPAT, ZGRF1,
ZHX1, ZHX1-C8orf76, ZHX2, ZHX3, ZIC1, ZIC2, ZIC3, ZIC4, ZIC5, ZIK1, ZKSCAN1, ZKSCAN2, ZKSCAN3, ZKSCAN4, ZKSCAN5, ZKSCAN7, ZKSCAN8, ZMAT1, ZMAT2, ZMAT3, ZMAT4, ZMAT5, ZMIZ1, ZMIZ2, ZMPSTE24,
ZMYM1, ZMYM2, ZMYM3, ZMYM4, ZMYM5, ZMYM6, ZMYND10, ZMYND11, ZMYND12, ZMYND15, ZMYND19, ZMYND8, ZNF10, ZNF100, ZNF101, ZNF106, ZNF107, ZNF112, ZNF114, ZNF117, ZNF12, ZNF121, ZNF132, ZNF133, ZNF134,
ZNF135, ZNF136, ZNF138, ZNF14, ZNF140, ZNF141, ZNF142, ZNF143, ZNF146, ZNF148, ZNF154, ZNF155, ZNF157, ZNF16, ZNF160, ZNF165, ZNF169, ZNF17, ZNF174, ZNF175, ZNF177, ZNF18, ZNF180, ZNF181, ZNF182,
ZNF184, ZNF185, ZNF189, ZNF19, ZNF195, ZNF197, ZNF2, ZNF20, ZNF200, ZNF202, ZNF205, ZNF207, ZNF211, ZNF212, ZNF213, ZNF214, ZNF215, ZNF217, ZNF219, ZNF221, ZNF222, ZNF223, ZNF224, ZNF225, ZNF226,
ZNF227, ZNF23, ZNF230, ZNF232, ZNF233, ZNF234, ZNF235, ZNF236, ZNF239, ZNF24, ZNF248, ZNF25, ZNF250, ZNF251, ZNF254, ZNF256, ZNF26, ZNF260, ZNF263, ZNF264, ZNF266, ZNF267, ZNF268, ZNF273, ZNF274,
ZNF275, ZNF276, ZNF277, ZNF28, ZNF280A, ZNF280B, ZNF280C, ZNF280D, ZNF281, ZNF282, ZNF283, ZNF284, ZNF285, ZNF286A, ZNF286B, ZNF287, ZNF292, ZNF296, ZNF3, ZNF30, ZNF300, ZNF302, ZNF304, ZNF311, ZNF316,
ZNF317, ZNF318, ZNF319, ZNF32, ZNF320, ZNF321P, ZNF322, ZNF324, ZNF324B, ZNF326, ZNF329, ZNF331, ZNF333, ZNF334, ZNF335, ZNF337, ZNF33A, ZNF33B, ZNF34, ZNF341, ZNF343, ZNF345, ZNF346, ZNF35, ZNF350,
ZNF354A, ZNF354B, ZNF354C, ZNF358, ZNF362, ZNF365, ZNF366, ZNF367, ZNF37A, ZNF382, ZNF383, ZNF384, ZNF385A, ZNF385B, ZNF385C, ZNF385D, ZNF391, ZNF394, ZNF395, ZNF396, ZNF397, ZNF398, ZNF407, ZNF408, ZNF41,
ZNF410, ZNF414, ZNF416, ZNF417, ZNF419, ZNF420, ZNF423, ZNF425, ZNF426, ZNF428, ZNF429, ZNF430, ZNF431, ZNF432, ZNF436, ZNF438, ZNF439, ZNF44, ZNF440, ZNF441, ZNF442, ZNF443, ZNF444, ZNF445, ZNF446,
ZNF449, ZNF45, ZNF451, ZNF454, ZNF460, ZNF461, ZNF462, ZNF467, ZNF468, ZNF469, ZNF470, ZNF473, ZNF474, ZNF48, ZNF480, ZNF483, ZNF484, ZNF485, ZNF487, ZNF488, ZNF490, ZNF496, ZNF497, ZNF500, ZNF501,
ZNF502, ZNF503, ZNF507, ZNF510, ZNF511, ZNF511-PRAP1, ZNF512, ZNF512B, ZNF513, ZNF514, ZNF516, ZNF517, ZNF518A, ZNF518B, ZNF519, ZNF521, ZNF524, ZNF525, ZNF526, ZNF527, ZNF529, ZNF530, ZNF532, ZNF536, ZNF540,
ZNF541, ZNF543, ZNF544, ZNF546, ZNF547, ZNF548, ZNF549, ZNF550, ZNF551, ZNF552, ZNF554, ZNF555, ZNF556, ZNF557, ZNF558, ZNF559, ZNF561, ZNF562, ZNF564, ZNF565, ZNF566, ZNF567, ZNF568, ZNF569, ZNF57,
ZNF570, ZNF571, ZNF572, ZNF573, ZNF574, ZNF575, ZNF576, ZNF579, ZNF580, ZNF581, ZNF582, ZNF583, ZNF584, ZNF585B, ZNF586, ZNF587, ZNF587B, ZNF589, ZNF592, ZNF593, ZNF594, ZNF596, ZNF597, ZNF598, ZNF599,
ZNF605, ZNF607, ZNF608, ZNF609, ZNF611, ZNF613, ZNF614, ZNF616, ZNF618, ZNF619, ZNF620, ZNF621, ZNF622, ZNF623, ZNF624, ZNF627, ZNF628, ZNF629, ZNF630, ZNF638, ZNF639, ZNF641, ZNF644, ZNF646, ZNF652,
ZNF653, ZNF654, ZNF655, ZNF658, ZNF660, ZNF662, ZNF664, ZNF667, ZNF668, ZNF669, ZNF670, ZNF670-ZNF695, ZNF672, ZNF674, ZNF675, ZNF678, ZNF680, ZNF683, ZNF684, ZNF687, ZNF688, ZNF689, ZNF691, ZNF692, ZNF695,
ZNF696, ZNF697, ZNF699, ZNF7, ZNF70, ZNF700, ZNF701, ZNF703, ZNF704, ZNF706, ZNF707, ZNF708, ZNF709, ZNF71, ZNF710, ZNF713, ZNF714, ZNF717, ZNF721, ZNF736, ZNF738, ZNF74, ZNF740, ZNF746, ZNF747,
ZNF749, ZNF750, ZNF75A, ZNF75D, ZNF76, ZNF761, ZNF764, ZNF765, ZNF766, ZNF768, ZNF77, ZNF770, ZNF771, ZNF773, ZNF774, ZNF775, ZNF776, ZNF778, ZNF780A, ZNF780B, ZNF781, ZNF782, ZNF783, ZNF784, ZNF785,
ZNF786, ZNF787, ZNF788P, ZNF789, ZNF79, ZNF790, ZNF791, ZNF792, ZNF799, ZNF8, ZNF80, ZNF800, ZNF804A, ZNF804B, ZNF805, ZNF81, ZNF813, ZNF814, ZNF816, ZNF821, ZNF823, ZNF827, ZNF83, ZNF830, ZNF831,
ZNF836, ZNF837, ZNF839, ZNF84, ZNF841, ZNF843, ZNF845, ZNF846, ZNF850, ZNF852, ZNF853, ZNF860, ZNF862, ZNF865, ZNF875, ZNF879, ZNF888, ZNF891, ZNF91, ZNF92, ZNFX1, ZNG1A, ZNG1B, ZNG1C, ZNG1E,
ZNHIT1, ZNHIT2, ZNHIT3, ZNHIT6, ZNRD2, ZNRF1, ZNRF2, ZNRF3, ZP1, ZP3, ZPBP, ZPBP2, ZPLD1, ZPR1, ZRANB2, ZRANB3, ZRSR2, ZSCAN1, ZSCAN10, ZSCAN12, ZSCAN16, ZSCAN18, ZSCAN2, ZSCAN20, ZSCAN21,
ZSCAN22, ZSCAN23, ZSCAN25, ZSCAN26, ZSCAN29, ZSCAN30, ZSCAN31, ZSCAN32, ZSCAN5A, ZSCAN9, ZSWIM1, ZSWIM2, ZSWIM3, ZSWIM4, ZSWIM5, ZSWIM6, ZSWIM7, ZSWIM8, ZSWIM9, ZUP1, ZW10, ZWILCH, ZWINT, ZXDB, ZXDC,
ZYG11A, ZYG11B, ZYX, ZZEF1, ZZZ3

Transcription factor: INTS11 (integrator complex subunit 11)
